Organism: Candidozyma auris
Source: Gene Ontology annotations
Aspect: molecular function
Evidence codes: IEA electronic annotation

Genes annotated directly (1):
- CJI97_004350: enables, IEA

GO term: phosphomethylpyrimidine kinase activity
Catalysis of the reaction: ATP + 4-amino-2-methyl-5-phosphomethylpyrimidine = ADP + 4-amino-2-methyl-5-diphosphomethylpyrimidine.
Identifier: GO:0008972
Parent terms: is a kinase activity; is a phosphotransferase activity, phosphate group as acceptor
